Organism: Homo sapiens
Source: miEAA, miRPathDB GO Biological process mature

microRNAs (1):
hsa-miR-21-5p

microRNA set: positive regulation of chemokine biosynthetic process
